Organism: Homo sapiens
Source: DSigDB
Evidence: text mining of abstracts

Genes named with it (1):
- PALLD (palladin, cytoskeletal associated protein): PMID 22968680, 24881393, 20223083, 22043870, 22377994, 23303564

Compound: disulfoton
